GO term: positive regulation of vesicle fusion
Species: Mus musculus
Database: Gene Ontology annotations
Description: Any process that activates or increases the frequency, rate or extent of vesicle fusion.
Identifier: GO:0031340
Synonyms: up regulation of vesicle fusion; up-regulation of vesicle fusion; upregulation of vesicle fusion
Parent terms: is a positive regulation of organelle organization; is a regulation of vesicle fusion; is a positive regulation of transport
Regulates: positively regulates vesicle fusion
Child terms with annotated genes: positive regulation of synaptic vesicle fusion to presynaptic active zone membrane (16); positive regulation of SNARE complex assembly (1); positive regulation of autophagosome-lysosome fusion (2)
Aspect: biological process
Evidence codes: IBA biological aspect of ancestor; IEA electronic annotation; IMP mutant phenotype; ISO sequence orthology; ISS sequence or structural similarity

Genes annotated directly (8):
- Abca3 (ATP-binding cassette, sub-family A member 3): involved in, ISO; IEA
- Anxa1 (annexin A1): involved in, IEA; ISO
- Anxa2 (annexin A2): involved in, IEA
- C2cd5 (C2 calcium-dependent domain containing 5): involved in, IMP PMID:21907143; IBA; IEA; ISO
- Doc2b (double C2, beta): involved in, ISS; ISO
- Syt1 (synaptotagmin I): involved in, ISO; IEA
- Syt3 (synaptotagmin III): involved in, IBA; ISO
- Syt9 (synaptotagmin IX): involved in, IBA

Genes annotated directly: involved in, ISO (5):
- Kif5b (kinesin family member 5B)
- Pla2g4a (phospholipase A2, group IVA (cytosolic, calcium-dependent))
- Snap25 (synaptosomal-associated protein 25)
- Stxbp1 (syntaxin binding protein 1)
- Unc13a (unc-13 homolog A)

Further genes annotated to more specific terms (15):
Doc2g, Syt5, Syt13, Syt2, Rph3al, Syt7, Rph3a, Syt8, Vamp2, Syt4, Snca, Syt11, Doc2a, Znrf1, Znrf2
